# rno-miR-3553

Organism: Rattus norvegicus
Source: miRDB v6.0
Method: targets predicted by MirTarget, scored from 50 to 100; a score above 80 is most likely real

Predicted targets, score 80 to 90 (25):
Fgl2 Cacnb4 Irak2 Katnbl1 Rims2 Marchf6 Tmem182 Melk Fut7 Tm6sf1 Rnf14 Map3k8 Ark2n Tbx22 Tbc1d8 Kctd4 Nlgn1 Carmil1 Scube1 Tpd52l1 Pcsk5 Gadd45gip1 Pgpep1 Rragb Rasgrp1

Predicted targets, score 90 to 100 (8):
- Dip2c (Dip2 acetate--CoA ligase C)
- Robo2 (roundabout guidance receptor 2)
- Fam135a (family with sequence similarity 135, member A)
- Uhrf2 (ubiquitin like with PHD and ring finger domains 2)
- Kctd5 (potassium channel tetramerization domain containing 5)
- Ms4a6bl1 (membrane-spanning 4-domains, subfamily A, member 6B-like 1)
- Eif4a2 (eukaryotic translation initiation factor 4A2)
- Ywhaq (tyrosine 3-monooxygenase/tryptophan 5-monooxygenase activation protein, theta)
